Set: regulation of ERBB signaling pathway
Species: Homo sapiens
Database: Harmonizome dataset GO Biological Process Annotations 2023
Description: Any process that modulates the frequency, rate or extent of ERBB signaling pathway. (Gene Ontology, GO_1901184)
Link: http://amigo.geneontology.org/amigo/term/GO_1901184
Set type: biological process
Association: gene-biological process associations from curated gene annotations
Measurement: association by literature curation

Genes (14):
- SH3TC2 (SH3 domain and tetratricopeptide repeats 2)
- RHBDF2 (rhomboid 5 homolog 2)
- MVB12A (multivesicular body subunit 12A)
- RBPJ (recombination signal binding protein for immunoglobulin kappa J region)
- FER (FER tyrosine kinase)
- RHBDF1 (rhomboid 5 homolog 1)
- CEACAM1 (CEA cell adhesion molecule 1)
- PTPN12 (protein tyrosine phosphatase non-receptor type 12)
- PTPN18 (protein tyrosine phosphatase non-receptor type 18)
- LGMN (legumain)
- MVB12B (multivesicular body subunit 12B)
- CDH13 (cadherin 13)
- IFI6 (interferon alpha inducible protein 6)
- WDR54 (WD repeat domain 54)
